autosomal recessive intellectual developmental disorder 12
Xenopus laevis, Alliance of Genome Resources disease annotations

An autosomal recessive intellectual developmental disorder that has material basis in homozygous mutation in the ST3GAL3 gene on chromosome 1p34.

Identifier: DOID:0081180
Synonyms: intellectual disability, autosomal recessive 12; mental retardation, autosomal recessive 12; MRT12
Parent terms: is a autosomal recessive intellectual developmental disorder
Evidence codes: IEA electronic annotation

Associated genes (1):
- st3gal3.S (ST3 beta-galactoside alpha-2,3-sialyltransferase 3 S homeolog): implicated via orthology, IEA based on ST3GAL3 (Hsa)
